# AGUUGCC

Organism: Mus musculus
Source: miEAA, miRBase Seed family mature

microRNAs (1):
mmu-miR-543-5p
